Conus floridulus: curated Gene Ontology annotations
Source: UniProt-GOA
Evidence codes: ISS sequence or structural similarity

extracellular region (cellular component, GO:0005576)
- A0A0B5A7N1 (Con-Ins F2b): located in, ISS
- A0A0B5ADT9 (Con-Ins F2): located in, ISS
- A0A0B5AC98 (Con-Ins F1): located in, ISS
- A0A0B5A7N5 (Con-Ins F2c): located in, ISS
